# endoplasmic reticulum tubular network maintenance (GO:0071788)

Organism: Mus musculus
Source: miEAA, GO Annotations indirect mature

microRNAs (21):
- mmu-miR-3473c
- mmu-miR-1192
- mmu-miR-181d-5p
- mmu-let-7b-5p
- mmu-miR-181c-5p
- mmu-miR-466i-3p
- mmu-miR-181a-5p
- mmu-miR-15a-5p
- mmu-miR-466l-5p
- mmu-miR-425-5p
- mmu-miR-362-3p
- mmu-miR-343
- mmu-miR-495-3p
- mmu-miR-466k
- mmu-miR-329-3p
- mmu-miR-142a-3p
- mmu-miR-340-5p
- mmu-miR-466i-5p
- mmu-miR-466d-5p
- mmu-miR-17-5p
- mmu-miR-181b-5p
